Organism: Homo sapiens
Source: miEAA, miRTarBase mature

microRNAs (3):
- hsa-miR-10a-5p
- hsa-miR-128-3p
- hsa-miR-138-5p

microRNA set: RELN
